Disease: thrombophlebitis
Species: Homo sapiens
Database: Alliance of Genome Resources disease annotations
Description: A phlebitis that results from a blood clot in the vessel.
Identifier: DOID:3875
Synonyms: phlebitis and thrombophlebitis of superficial vessels of lower extremities; phlegmasia alba dolens; superficial thrombophlebitis of leg; thrombophlebitis of a superficial leg vein; thrombophlebitis of superficial veins of lower extremity
Parent terms: is a phlebitis; is a Venous Thrombosis
Evidence codes: IAGP association of genotype and phenotype; IEA electronic annotation

Associated genes (2):
- HLA-B (major histocompatibility complex, class I, B): implicated, IAGP PMID:12372094
- MIR223 (microRNA 223): implicated via orthology, IEA based on Mir223 (Rno)
